primary ciliary dyskinesia 23
Xenopus laevis, Alliance of Genome Resources disease annotations

A primary ciliary dyskinesia that is characterized by autosomal recessive inheritance with outer dynein arm defect, respiratory distress and recurrent upper and lower airway infections, and variable occurence of situs inversus and has material basis in homozygous or compound heterozygous mutation in the ARMC4 gene on chromosome 10p.

Identifier: DOID:0110609
Synonyms: CILD23; CILIARY DYSKINESIA, PRIMARY, 23, WITH OR WITHOUT SITUS INVERSUS
Parent terms: is a primary ciliary dyskinesia
Evidence codes: IEA electronic annotation

Associated genes (1):
- odad2.S (outer dynein arm docking complex subunit 2 S homeolog): implicated via orthology, IEA based on ODAD2 (Hsa)
